GO term: mitochondrial DNA metabolic process
Species: Aspergillus nidulans FGSC A4
Database: Gene Ontology annotations
Description: The chemical reactions and pathways involving mitochondrial DNA.
Identifier: GO:0032042
Synonyms: mitochondrial DNA metabolism; mtDNA metabolic process; mtDNA metabolism
Parent terms: is a DNA metabolic process
Child terms with annotated genes: mitochondrial DNA replication (6); mitochondrial DNA repair (3)
Aspect: biological process
Evidence codes: IBA biological aspect of ancestor

Genes annotated directly (1):
- ANIA_10555 (uncharacterized protein): involved in, IBA

Further genes annotated to more specific terms (9):
- ANIA_07977 (uncharacterized protein)
- ANIA_03980 (ribonuclease H family protein)
- ANIA_07094 (ribonuclease H family protein)
- ANIA_00040 (DNA-directed DNA polymerase gamma MIP1)
- ANIA_01237 (recombinase RAD51)
- ANIA_01479 (mismatch repair ATPase MSH1)
- ANIA_10625 (ribonuclease H family protein)
- ANIA_00604 (UV-endonuclease UVE-1)
- ANIA_05188 (RNA-DNA hybrid ribonuclease)
